Kuhnt-Junius degeneration
Homo sapiens, Rat Genome Database disease ontology annotations

A form of RETINAL DEGENERATION in which abnormal CHOROIDAL NEOVASCULARIZATION occurs under the RETINA and MACULA LUTEA, causing bleeding and leaking of fluid. This leads to bulging and or lifting of the macula and the distortion or destruction of central vision.

Identifier: DOID:10873
Synonyms: exudative age-related macular degeneration; Exudative Macular Degeneration; exudative senile macular degeneration of retina; Neovascular Age-Related Macular Degeneration; Wet Macular Degeneration; Wet Macular Degenerations
Parent terms: is a degeneration of macula and posterior pole; is a macular degeneration
Child terms with annotated genes: Subretinal Fibrosis (2)
Evidence codes: EXP inferred from experiment; IAGP association of genotype and phenotype; IEP expression pattern; IMP mutant phenotype; ISO sequence orthology

Genes annotated directly (31):
- ANXA5 (annexin A5): IEP PMID:19684010
- APOE (apolipoprotein E): IMP PMID:16079201 | susceptibility, IAGP PMID:9512153
- C3 (complement C3): IAGP PMID:22174912
- CCL2 (C-C motif chemokine ligand 2): severity, IEP PMID:20937997
- CCR2 (C-C motif chemokine receptor 2): IEP PMID:22789920
- CFI (complement factor I): IAGP PMID:23900096
- CRP (C-reactive protein): IEP PMID:17400294 | treatment, IAGP PMID:19692124
- ELN (elastin): IAGP PMID:22065928
- FGD6 (FYVE, RhoGEF and PH domain containing 6): EXP from CTD PMID:27089177
- FLT1 (fms related receptor tyrosine kinase 1): IEP PMID:22868384 | susceptibility, IAGP PMID:24812550 | treatment, IMP PMID:20609706
- GSTM1 (glutathione S-transferase mu 1): susceptibility, IAGP PMID:28221473
- GSTP1 (glutathione S-transferase pi 1): IAGP PMID:28221473 | susceptibility, IAGP PMID:22487578
- GSTT1 (glutathione S-transferase theta 1): susceptibility, IAGP PMID:28221473
- HTRA1 (HtrA serine peptidase 1): susceptibility, IAGP PMID:18164066; IAGP PMID:22800422
- IGF1 (insulin like growth factor 1): IEP PMID:12714661; IEP PMID:24106111
- IGF1R (insulin like growth factor 1 receptor): IEP PMID:12714661
- IGFBP2 (insulin like growth factor binding protein 2): IEP PMID:24106111
- IL6 (interleukin 6): IEP PMID:22490043
- KDR (kinase insert domain receptor): susceptibility, IAGP PMID:22919317
- LOXL1 (lysyl oxidase like 1): IAGP PMID:21236409
- MAPK8 (mitogen-activated protein kinase 8): ISO PMID:23341606
- MTHFR (methylenetetrahydrofolate reductase): susceptibility, IAGP PMID:22065928
- NOS3 (nitric oxide synthase 3): susceptibility, IAGP PMID:23276910
- PDGFB (platelet derived growth factor subunit B): IEP PMID:24334449
- PDGFRB (platelet derived growth factor receptor beta): IEP PMID:22773904
- PON1 (paraoxonase 1): IEP PMID:19155603 | susceptibility, IAGP PMID:20042177
- SAXO6 (stabilizer of axonemal microtubules 6): ISO PMID:18805803
- SOD2 (superoxide dismutase 2): susceptibility, IAGP PMID:18573360
- TLR2 (toll like receptor 2): IEP PMID:23946637
- TLR3 (toll like receptor 3): IEP PMID:23946637
- VEGFA (vascular endothelial growth factor A): treatment, IAGP PMID:23149126; IAGP PMID:23745581

Shown not to apply (1):
- ELN : no association, IAGP PMID:18326737

Further genes annotated to more specific terms (1):
- IL6R (interleukin 6 receptor)
